GW435821X
Homo sapiens, DSigDB

Evidence: kinase inhibitor profiling, GSK panel

Targets (2):
- IKBKE (inhibitor of nuclear factor kappa B kinase subunit epsilon): 8.67% of control activity at 1uM
- SIK1 (salt inducible kinase 1): 10.96% of control activity at 1uM
